# actin filament bundle organization

Organism: Bos taurus
Source: Gene Ontology annotations
Aspect: biological process
Evidence codes: IBA biological aspect of ancestor; IEA electronic annotation; ISS sequence or structural similarity

A process that results in the assembly, arrangement of constituent parts, or disassembly of an actin filament bundle.

Genes annotated directly (3):
- DNM2 (dynamin 2): involved in, ISS
- RFLNA (refilin A): involved in, IEA
- RFLNB (refilin B): involved in, IEA; IBA

Further genes annotated to more specific terms (37):
ADD2, AIF1, BAIAP2, BAIAP2L1, BAIAP2L2, CORO1B, CUL3, DMTN, EPS8, ESPN, ESPNL, EZR, FAM171A1, FHDC1, FMN1, FSCN1, FSCN2, ILK, ITGB5, KCTD13, LCP1, LIMA1, LIMD2, LOC614741, LUZP1,
MARCKS, PLS1, PLS3, RHOA, RHOD, SPIRE1, SPIRE2, SRC, SWAP70, TNFAIP1, WASL, ZYX

Identifier: GO:0061572
Parent terms: is a actin filament organization
Child terms with annotated genes: actin filament bundle assembly (38); formin-nucleated actin cable organization (5)
